Organism: Mus musculus
Source: miEAA, GO Annotations indirect mature

microRNAs (126):
mmu-miR-201-5p mmu-miR-466d-5p mmu-miR-1928 mmu-miR-222-3p mmu-miR-217-5p mmu-miR-804 mmu-miR-511-3p mmu-miR-706 mmu-miR-3089-5p mmu-miR-466q mmu-miR-466f-5p mmu-miR-335-3p mmu-miR-3473a mmu-miR-155-5p mmu-miR-501-5p mmu-miR-466j mmu-miR-466a-5p mmu-miR-134-5p mmu-miR-5107-5p mmu-miR-1b-5p mmu-miR-466l-5p mmu-miR-3082-5p mmu-miR-152-3p mmu-miR-466p-5p mmu-miR-18a-5p
mmu-miR-1195 mmu-miR-99b-5p mmu-miR-298-5p mmu-miR-466d-3p mmu-miR-200c-3p mmu-miR-205-5p mmu-miR-19a-3p mmu-miR-665-3p mmu-miR-466o-3p mmu-miR-19b-3p mmu-miR-106a-5p mmu-miR-7b-5p mmu-miR-1a-3p mmu-miR-181a-5p mmu-miR-3095-3p mmu-miR-381-3p mmu-miR-5119 mmu-miR-434-3p mmu-miR-466p-3p mmu-miR-129-1-3p mmu-miR-17-5p mmu-miR-539-3p mmu-miR-1264-3p mmu-miR-297a-5p mmu-miR-876-5p
mmu-miR-148a-3p mmu-miR-466i-5p mmu-miR-125b-1-3p mmu-miR-1896 mmu-miR-3471 mmu-miR-130a-3p mmu-miR-466e-3p mmu-miR-466h-5p mmu-miR-20a-5p mmu-miR-23a-5p mmu-miR-568 mmu-miR-466a-3p mmu-miR-466k mmu-miR-466e-5p mmu-miR-494-3p mmu-miR-5135 mmu-miR-10a-5p mmu-miR-3074-2-3p mmu-miR-221-3p mmu-miR-410-3p mmu-miR-15a-5p mmu-miR-466m-5p mmu-miR-3075-5p mmu-miR-3572-3p mmu-miR-93-5p
mmu-miR-466l-3p mmu-miR-1194 mmu-miR-374b-5p mmu-miR-149-5p mmu-miR-297b-5p mmu-miR-709 mmu-miR-669e-5p mmu-miR-466b-3p mmu-miR-10b-5p mmu-miR-370-3p mmu-miR-216a-5p mmu-miR-696 mmu-miR-467g mmu-miR-686 mmu-miR-369-3p mmu-miR-144-3p mmu-miR-3079-5p mmu-miR-590-3p mmu-miR-694 mmu-miR-466m-3p mmu-miR-1187 mmu-miR-344d-3p mmu-miR-301a-3p mmu-miR-486a-5p mmu-miR-344e-3p
mmu-miR-124-3p mmu-miR-214-3p mmu-miR-3095-5p mmu-miR-129-2-3p mmu-miR-297c-5p mmu-miR-26b-5p mmu-miR-297b-3p mmu-miR-431-5p mmu-miR-363-5p mmu-miR-1198-5p mmu-miR-339-5p mmu-miR-200b-3p mmu-miR-376c-3p mmu-miR-499-5p mmu-miR-21a-5p mmu-miR-365-3p mmu-miR-1199-5p mmu-miR-466c-3p mmu-miR-669m-5p mmu-miR-188-5p mmu-miR-26a-5p mmu-miR-466h-3p mmu-miR-666-3p mmu-miR-1930-5p mmu-miR-92a-3p
mmu-miR-687

microRNA set: cardiac muscle tissue development (GO:0048738)
